Organism: Homo sapiens
Source: Harmonizome dataset Reactome Pathways 2024
Set type: pathway
Association: protein-pathway associations from curated pathways
Measurement: association by literature curation

Genes (17):
- RPS2 (ribosomal protein S2)
- PRMT3 (protein arginine methyltransferase 3)
- EEF2 (eukaryotic translation elongation factor 2)
- METTL21A (methyltransferase 21A, HSPA lysine)
- HSPA8 (heat shock protein family A (Hsp70) member 8)
- ETFBKMT (electron transfer flavoprotein subunit beta lysine methyltransferase)
- ETFB (electron transfer flavoprotein subunit beta)
- VCPKMT (valosin containing protein lysine methyltransferase)
- EEF1A1 (eukaryotic translation elongation factor 1 alpha 1)
- CAMKMT (calmodulin-lysine N-methyltransferase)
- KIN (Kin17 DNA and RNA binding protein)
- METTL22 (methyltransferase 22, Kin17 lysine)
- CALM1 (calmodulin 1)
- EEF1AKMT2 (EEF1A lysine methyltransferase 2)
- EEF1AKMT1 (EEF1A lysine methyltransferase 1)
- EEF2KMT (eukaryotic elongation factor 2 lysine methyltransferase)
- VCP (valosin containing protein)

Gene set: Protein methylation
The addition of a methyl group to a protein amino acid. A methyl group is derived from methane by the removal of a hydrogen atom. (Gene Ontology, GO_0006479)
Link: https://reactome.org/PathwayBrowser/#/R-HSA-8876725
